Organism: Homo sapiens
Source: Enrichr library GO Biological Process 2026
Set type: genes annotated to a Gene Ontology biological process
Resource: http://www.geneontology.org/

Genes (23):
CHAT CHRNA1 CHRNA2 CHRNA3 CHRNA4 CHRNA5 CHRNA6 CHRNA7 CHRNB1 CHRNB2 CHRNB3 CHRNB4 DTNA FCHSD1 FCHSD2 KIF1B RIMBP2 RIMBP3 RIMBP3B RIMBP3C SLC5A7 STAC3 TSPOAP1

Gene list: Neuromuscular Synaptic Transmission (GO:0007274)
